Organism: Caenorhabditis elegans
Source: Gene Ontology annotations
Aspect: molecular function
Evidence codes: IEA electronic annotation

Genes annotated directly (1):
- lig-1: enables, IEA

Further genes annotated to more specific terms (4):
F23F1.5, K07C5.3, lig-4, Y73B6BL.14

GO term: DNA ligase activity
Catalysis of the formation of a phosphodiester bond between the 3'-hydroxyl group at the end of one DNA chain and the 5'-phosphate group at the end of another. This reaction requires an energy source such as ATP or NAD+.
Identifier: GO:0003909
Parent terms: is a ligase activity, forming phosphoric ester bonds; is a catalytic activity, acting on DNA
Child terms with annotated genes: DNA ligase (ATP) activity (5)
